TP63 (tumor protein p63)
Homo sapiens, ChEA3 tissue library, urinary

Content: genes co-expressed with the factor in samples of this tissue

Co-expressed genes (300):
TNS4, NIPAL2, DUOXA1, PTK6, KLF5, ADGRF4, RAPGEFL1, SLC38A2, SDR42E1, IRF6, SACK1B, DUOX1, IKZF2, BLCAP, CAPNS2, SACK1F, ZNF440, DQX1, TMEM154, MAST4, ARHGAP32, NECTIN1, CTNND1, RP11-507K12.1, CLMB,
USP31, SYTL1, GRHL2, FAT2, MCC, IL20RA, MAP3K5, FAM110C, EHF, TBX3, DGKA, MEAK7, ZNF561, ANXA8, FERMT1, LAD1, GPD2, CLCA2, NCOA3, PLXNB3, MST1R, SSH3, SDC1, RP5-1049G16.4, AC093162.5,
PERP, SLITRK6, ENTPD3, HAS3, RAB27B, IQANK1, TMC7, ARAP2, ZNF385A, CDC42EP3P1, BTBD16, CRIPTOP5, MPZL2, LRATD1, CYP19A1, CROT, FSTL4, ANXA8L1, FXYD3, RP11-8L18.3, CAST, IRS1, NDUFS5P1, MR1, ADAM10,
ITGB4, SERINC5, PLCH2, SH3PXD2A, ATP8B1, ITPRIPL2, KLF3, POF1B, STON2, NSG1, DGKH, ESRP1, PPP1R13L, ANKRD50, SEMA4B, ARFGEF1, ZNF846, C22orf23, EHBP1L1, REL, ERCC6, RP11-22C11.1, CRYBG1, SPG11, ST3GAL5,
ZNF75BP, AHNAK, FAT1, TMPRSS4, VPS13D, ZDHHC20, AQP3, ZDHHC13, TRIM29, HSD17B2, LRRC1, AGO4, TRERF1, CYB5R2, GM2A, TATDN2P2, RP1-315G1.1, KHNYN, FER1L4, POLR2J2, LNX2, ZBTB7C, NIPAL4, AHR, RP11-420A21.1,
TMEM87B, RIPK3, SPDYE8, TNNI2, SACK1H, RAB3D, STX6, BRWD1P3, RPS12P26, PGAP1, TAGLN2P1, DDX18P5, AC007000.10, KB-1562D12.3, SYT8, GNA15, CCSER1, ANKMY1, DDI2, MCTP2, FGFR3, SNX33, EVPL, XDH, PSME4,
SLK, RALGAPB, AC006461.2, ZNF600, TRAK1, ZNF436, SPDYE16, ELK4, RP1-95L4.2, WDR74, SLC38A1, DSC3, GJB7, CENPUP2, FOXA1, KRTAP5-7, SAMD12, DENND2D, KRTAP5-9, OXR1, SLC44A5, ZNF552, AL590762.10, MOB3C, GJB5,
SIDT1, EPHB6, ARFGEF3, NECTIN4, SORL1, RP11-354B3.1, CORO2A, UGT1A13P, AC013410.1, RP11-22B10.3, DTX2, KB-1562D12.2, LNPEP, NF1, PARP4, DTX2P1, SMAD3, MAPK13, JMJD7-PLA2G4B, STK24, EDARADD, CD46, KARS1P1, CYP4F12, INAVA,
RP11-390P2.2, N4BP1, CTAGE4, NADSYN1, RP11-629O1.3, MOCOS, MICAL2, BROX, PKP1, CTD-2062A1.2, RPS15AP34, TMEM40, OMG, CTD-2024I7.1, RPL37P1, PPIP5K1, SHROOM2, ITGA6, STYK1, RP11-255H23.2, PTK2, TANC2, BNIP3P39, HTR7, VWA8,
PROM2, SGPL1, RNF213, OSBPL2, HEBP2, BNIP3P8, SLX4IP, RP11-351O1.4, TNK1, F11R, SEMA3F, DAPP1, DHRS2, CLCA4, MFSD6, SERPINB5, ADGB, HS3ST1, ATP2C2, SLC25A39P1, SPDYE10, ZNF655, SLC68A2P, LYPD6B, PLEKHN1,
ZNF737, PPFIBP2, PSMD10P1, RP11-32A1.2, TP53INP1, ZNF321P, TRIM66, DUX4L50, TC2N, CBLC, GAPDHP42, ZNF626, CDC42BPG, ABCC5, ZNF812P, ARID1B, ZNF33BP1, UNGP3, VPS13B, AC004980.10, FAM174B, GJB6, RARG, ATF7IP2, MARK3P1,
SLC14A1, PGM2, ZFC3H1, EMP2, BNIP3P42, ZNF528, FNTA, FHIP1A, GPR87, EOGT, CERS3, RABGAP1L, NCKAP1, OR1J2, LCOR, RP11-332O19.2, GJB4, GS1-165B14.2, INPP4B, RP11-46A10.6, APOL1, PCED1CP, CUL9, CYP4Z2P, FABP5
